# receptor ligand activity

Organism: Mus musculus
Source: Gene Ontology annotations
Aspect: molecular function
Further genes annotated only to more specific terms: 408
Evidence codes: IBA biological aspect of ancestor; IC inferred by curator; IDA direct assay; IEA electronic annotation; IGI genetic interaction; IMP mutant phenotype; IPI physical interaction; ISO sequence orthology; ISS sequence or structural similarity; TAS traceable author statement

The activity of a gene product that interacts with a receptor to effect a change in the activity of the receptor. Ligands may be produced by the same cell that expresses the receptor. Ligands may also be expressed at the plasma membrane of an adjacent cell (e.g. Notch ligands) or be secreted and diffuse extracellularly from their point of origin to the receiving cell (e.g. interleukins).

Genes annotated directly (67):
- Agrn (agrin): enables, IDA (part of enzyme-linked receptor protein signaling pathway; part of positive regulation of Rac protein signal transduction) PMID:14622576; IDA (occurs in extracellular region; directly positively regulates coreceptor activity) PMID:18848351; ISO
- Agt (angiotensinogen): enables, IGI with Agtr2 (part of angiotensin-mediated vasodilation involved in regulation of systemic arterial blood pressure; part of angiotensin-activated signaling pathway; directly positively regulates angiotensin type II receptor activity) PMID:10425188; IGI with Mas1 (part of G protein-coupled receptor signaling pathway; directly positively regulates angiotensin receptor activity) PMID:12829792; IDA PMID:23446738; IDA (part of angiotensin-mediated vasodilation involved in regulation of systemic arterial blood pressure; part of adenylate cyclase-activating G protein-coupled receptor signaling pathway; directly positively regulates G protein-coupled peptide receptor activity) PMID:27217404; 2 more
- App (amyloid beta precursor protein): contributes to, ISO | enables, ISO
- Areg (amphiregulin): enables, IGI with Egfr (part of epidermal growth factor receptor signaling pathway; occurs in extracellular region; directly positively regulates transmembrane receptor protein tyrosine kinase activity) PMID:23086930; IGI with Egfr (part of epidermal growth factor receptor signaling pathway; directly positively regulates transmembrane receptor protein tyrosine kinase activity) PMID:23333074; IGI with Egfr (part of epidermal growth factor receptor signaling pathway; directly positively regulates transmembrane receptor protein tyrosine kinase activity) PMID:26243875; IGI with Egfr (part of epidermal growth factor receptor signaling pathway; occurs in extracellular region; directly positively regulates transmembrane receptor protein tyrosine kinase activity) PMID:30770250; 2 more
- Bmp2 (bone morphogenetic protein 2): enables, IDA (part of BMP signaling pathway; occurs in extracellular region) PMID:21976273; IDA (part of osteoblast differentiation; part of BMP signaling pathway; occurs in plasma membrane) PMID:7798324; IEA
- Btc (betacellulin, epidermal growth factor family member): enables, IGI with Egfr (part of epidermal growth factor receptor signaling pathway; directly positively regulates transmembrane receptor protein tyrosine kinase activity) PMID:18656477; IDA (part of ERBB2-EGFR signaling pathway; occurs in extracellular region; directly positively regulates transmembrane receptor protein tyrosine kinase activity) PMID:21897861; IDA (part of epidermal growth factor receptor signaling pathway; occurs in extracellular region; directly positively regulates transmembrane receptor protein tyrosine kinase activity) PMID:8456283; IEA; 2 more
- Cck (cholecystokinin): enables, IPI with Cckbr (part of cholecystokinin signaling pathway) PMID:8876222
- Cd70 (CD70 antigen): enables, IDA (has input Cd27) PMID:9366422; IDA (has input Cd27) PMID:9620608; ISS (has input UniProtKB:P26842); IBA; 2 more
- Cd80 (CD80 antigen): enables, ISS; IBA; ISO
- Cd86 (CD86 antigen): enables, ISS; IBA; ISO
- Cort (cortistatin): enables, IEA
- Ctsg (cathepsin G): enables, ISS; IEA; ISO
- Cxcl13 (C-X-C motif chemokine ligand 13): enables, ISS; ISO
- Edn1 (endothelin 1): enables, IDA (part of endothelin receptor signaling pathway; occurs in podocyte; occurs in extracellular region; directly positively regulates endothelin receptor activity) PMID:24722437
- Efna5 (ephrin A5): enables, IDA (has input Epha5) PMID:17448994; IDA (has input Epha2) PMID:18948590; ISS; ISO; 1 more
- Egf (epidermal growth factor): enables, IDA (directly positively regulates epidermal growth factor receptor activity) PMID:11823423; IDA (part of epidermal growth factor receptor signaling pathway; occurs in extracellular region) PMID:12761849; IDA (directly positively regulates epidermal growth factor receptor activity) PMID:14627991; IDA (part of ERBB2-EGFR signaling pathway; occurs in extracellular region; directly positively regulates epidermal growth factor receptor activity) PMID:22822073; 5 more
- Epgn (epithelial mitogen): enables, IDA (part of epidermal growth factor receptor signaling pathway; occurs in extracellular region; directly positively regulates transmembrane receptor protein tyrosine kinase activity) PMID:11278323; IGI with Egfr (part of epidermal growth factor receptor signaling pathway; directly positively regulates transmembrane receptor protein tyrosine kinase activity) PMID:23899604; IGI with Egfr (part of epidermal growth factor receptor signaling pathway) PMID:24891618
- Ereg (epiregulin): enables, IGI with Egfr (part of epidermal growth factor receptor signaling pathway; occurs in extracellular region; directly positively regulates transmembrane receptor protein tyrosine kinase activity) PMID:28783046; IDA (part of epidermal growth factor receptor signaling pathway; directly positively regulates transmembrane receptor protein tyrosine kinase activity) PMID:7706296; IEA; ISO (part of epidermal growth factor receptor signaling pathway; occurs in extracellular region; directly positively regulates transmembrane receptor protein tyrosine kinase activity) PMID:28783046; 4 more
- F2rl2 (coagulation factor II thrombin receptor like 2): enables, IDA (part of G protein-coupled receptor signaling pathway; occurs in type B pancreatic cell; directly positively regulates proteinase-activated receptor activity) PMID:26742564
- Fgl1 (fibrinogen-like protein 1): enables, ISS; IBA; ISO
- Fn1 (fibronectin 1): enables, IDA (part of response to muscle activity; occurs in extracellular region; directly positively regulates signaling receptor activity) PMID:36812915
- Gas6 (growth arrest specific 6): enables, IDA (has input Axl) PMID:9395235; ISO; ISS; IBA; 1 more
- Gcg (glucagon): enables, IDA PMID:19602537; IDA (part of cellular response to glucagon stimulus; occurs in plasma membrane; directly positively regulates glucagon receptor activity) PMID:30380405
- Gdf6 (growth differentiation factor 6): enables, TAS (part of metanephros development; part of BMP signaling pathway) PMID:32737436
- Gip (gastric inhibitory polypeptide): enables, IDA (directly positively regulates gastric inhibitory peptide receptor activity) PMID:17971513; IDA (part of adenylate cyclase-activating G protein-coupled receptor signaling pathway) PMID:20138041
- Gpr15lg (G protein coupled receptor 15 ligand): enables, IDA PMID:28936214; ISO; IEA
- Grem1 (gremlin 1, DAN family BMP antagonist): enables, IPI with Kdr PMID:20660291; IBA
- Hbegf (heparin-binding EGF-like growth factor): enables, IDA (part of ERBB2-ERBB4 signaling pathway; occurs in extracellular region; directly positively regulates epidermal growth factor receptor activity) PMID:12621152; IMP (part of ERBB2-ERBB4 signaling pathway; occurs in extracellular region; directly positively regulates epidermal growth factor receptor activity) PMID:12621152; IMP PMID:16357442; IMP (part of ERBB2-EGFR signaling pathway; occurs in extracellular region; has input Egfr; directly positively regulates epidermal growth factor receptor activity) PMID:21946538; 2 more
- Iapp (islet amyloid polypeptide): enables, ISS; ISO; IEA
- Icam5 (intercellular adhesion molecule 5, telencephalin): enables, ISS; IBA; ISO; IEA
- Igf1 (insulin-like growth factor 1): enables, IGI with Igf1r (part of insulin-like growth factor receptor signaling pathway; directly positively regulates insulin-like growth factor receptor activity) PMID:32697974; IDA PMID:35647546; IEA; ISO (part of insulin-like growth factor receptor signaling pathway; directly positively regulates insulin-like growth factor receptor activity) PMID:32439763
- Igf2 (insulin-like growth factor 2): enables, IMP (part of insulin receptor signaling pathway) PMID:20032056; IDA (part of insulin-like growth factor receptor signaling pathway) PMID:29348399; IGI with Igf1r (part of insulin-like growth factor receptor signaling pathway; directly positively regulates insulin-like growth factor receptor activity) PMID:9281335
- Il18 (interleukin 18): enables, IDA (part of positive regulation of non-canonical NF-kappaB signal transduction) PMID:10227969
- Il1b (interleukin 1 beta): enables, IDA (part of positive regulation of canonical NF-kappaB signal transduction) PMID:16260493; IGI with Map3k7 (part of positive regulation of canonical NF-kappaB signal transduction) PMID:16260493
- Ins1 (insulin I): enables, ISO; ISO PMID:29512653; ISO (part of insulin receptor signaling pathway; directly positively regulates insulin receptor activity) PMID:29512653
- Ins2 (insulin II): enables, ISO; ISO PMID:29512653; ISO (part of insulin receptor signaling pathway; directly positively regulates insulin receptor activity) PMID:29512653
- Izumo1 (izumo sperm-egg fusion 1): enables, IDA (occurs in spermatocyte; occurs in plasma membrane; directly positively regulates signaling receptor activity) PMID:35960805; IBA
- Lama1 (laminin, alpha 1): enables, IMP PMID:12402286; IMP PMID:9454835
- Lamb1 (laminin B1): enables, IMP PMID:9454835
- Lamc1 (laminin, gamma 1): enables, IMP PMID:9454835
- Lgi1 (leucine-rich repeat LGI family, member 1): enables, IDA PMID:33397806
- Nodal (nodal growth differentiation factor): enables, IDA PMID:12052855
- Nrg1 (neuregulin 1): enables, IDA (part of ERBB4 signaling pathway; directly positively regulates neuregulin receptor activity) PMID:16446434; IDA (occurs in extracellular region; directly positively regulates neuregulin receptor activity) PMID:16446434; IMP (part of ERBB2-ERBB3 signaling pathway) PMID:18760695; ISO (directly positively regulates neuregulin receptor activity) PMID:11173924; 5 more
- Nrg2 (neuregulin 2): enables, IDA (part of ERBB4 signaling pathway; occurs in extracellular region) PMID:16446434; IDA (part of ERBB4-ERBB4 signaling pathway; occurs in extracellular region; directly positively regulates neuregulin receptor activity) PMID:9168115; IPI with UniProtKB:Q15303 (part of ERBB4 signaling pathway; occurs in extracellular region; directly positively regulates neuregulin receptor activity) PMID:9168115; IDA (part of ERBB2-ERBB3 signaling pathway; occurs in extracellular region; directly positively regulates transmembrane signaling receptor activity) PMID:9742126; 2 more
- Nrg3 (neuregulin 3): enables, IPI with UniProtKB:Q15303 (part of ERBB4-ERBB4 signaling pathway; occurs in extracellular region; directly positively regulates neuregulin receptor activity) PMID:12466964; IPI with UniProtKB:Q15303 (part of ERBB4 signaling pathway; directly positively regulates neuregulin receptor activity) PMID:9275162; IPI with UniProtKB:Q15303 (part of ERBB4-ERBB4 signaling pathway; occurs in extracellular region; directly positively regulates neuregulin receptor activity) PMID:9275162; IEA; 1 more
- Nrg4 (neuregulin 4): enables, IPI with UniProtKB:Q15303 (part of ERBB4-ERBB4 signaling pathway; occurs in extracellular region; directly positively regulates neuregulin receptor activity) PMID:12466964; IEA; ISO (directly positively regulates neuregulin receptor activity) PMID:23033483
- Penk (preproenkephalin): enables, IDA (has input Mrgprx1; part of sensory perception of itch) PMID:31350433; IDA (part of transmission of nerve impulse; part of G protein-coupled opioid receptor signaling pathway; directly positively regulates G protein-coupled opioid receptor activity) PMID:6933569; IEA; ISO
- Pnoc (prepronociceptin): enables, IGI with Oprl1 (directly positively regulates nociceptin receptor activity) PMID:19448152; IGI with Nipsnap1 (part of neuron-neuron synaptic transmission; part of sensory perception of pain; occurs in synaptic membrane) PMID:22311985
- Pth (parathyroid hormone): enables, ISO; IEA
- Reln (reelin): enables, IDA (part of reelin-mediated signaling pathway) PMID:10571241; IDA (occurs in hippocampal neuron) PMID:17229826
- Sema4d (sema domain, immunoglobulin domain (Ig), transmembrane domain (TM) and short cytoplasmic domain, (semaphorin) 4D): enables, IDA (occurs in osteoblast) PMID:22019888
- Sema6d (sema domain, transmembrane domain (TM), and cytoplasmic domain, (semaphorin) 6D): enables, IDA PMID:16715077
- Sfrp2 (secreted frizzled-related protein 2): enables, IDA PMID:20723538
- Sst (somatostatin): enables, IMP (part of somatostatin signaling pathway) PMID:11780120; IEA
- Tac4 (tachykinin 4): enables, IDA PMID:12716968; ISO
- Tafa1 (TAFA chemokine like family member 1): enables, IDA PMID:29799787; IBA
- Tafa4 (TAFA chemokine like family member 4): enables, IDA PMID:25109685; IBA
- Tafa5 (TAFA chemokine like family member 5): enables, IBA; IEA; ISO PMID:29453251
- Tgfa (transforming growth factor alpha): enables, IDA (part of epidermal growth factor receptor signaling pathway; has input Egfr) PMID:17881575; IDA (part of epidermal growth factor receptor signaling pathway; occurs in extracellular region; directly positively regulates transmembrane receptor protein tyrosine kinase activity) PMID:7752576; IEA; ISO (part of ERBB2-EGFR signaling pathway; occurs in extracellular region; has input Egfr) PMID:8702723
- Tnf (tumor necrosis factor): enables, IDA (part of positive regulation of canonical NF-kappaB signal transduction) PMID:2989794
- Tnfsf11 (tumor necrosis factor (ligand) superfamily, member 11): enables, IDA (part of positive regulation of canonical NF-kappaB signal transduction) PMID:19298785
- Tnfsf4 (tumor necrosis factor (ligand) superfamily, member 4): enables, IDA PMID:7749983; IBA
- Vegfa (vascular endothelial growth factor A): enables, ISS; IEA; ISO
- Wnt1 (WNT family member 1): enables, IDA (part of Wnt signaling pathway) PMID:10557084; IMP (has input Fzd1; part of canonical Wnt signaling pathway) PMID:21752258; IEA; ISO
- Wnt3a (WNT family member 3A): enables, IDA (part of Wnt signaling pathway) PMID:10557084; IEA; ISO
- Wnt7b (WNT family member 7B): enables, IC PMID:16163358; ISO
- Zp3 (zona pellucida glycoprotein 3): enables, IDA PMID:10793136; IMP PMID:17258189

Genes annotated directly: enables, IEA; ISO (39):
Angpt1 Angpt2 Apoa1 Apoa2 Apob Apoe Bag6 C3 Ccl11 Ccl24 Cd72 Clu Dll1 Dll4 Efna1 Efnb2 F2 Gpnmb Hmgb1 Igfbp5 Il17d Itpripl1 Lama5 Lgals1 Lrpap1
Nectin4 Nxnl1 Pecam1 Pglyrp1 Plau Sema3e Tac2 Wnt10a Wnt2 Wnt3 Wnt4 Wnt7a Wnt8a Wnt9b

Genes annotated directly: enables, IBA (29):
C1qa C1qb C1qc C1qtnf2 C1qtnf5 C1qtnf7 Clec2d Clec2e Clec2f Clec2g Clec2h Clec2i Emilin1 Grem2 H60b H60c Igfbpl1 Insl5 Kazald1 Mmrn1 Nbl1 Raet1a Raet1b Raet1c Raet1e
Rln3 Tafa2 Tafa3 Tcam1

Genes annotated directly: enables, ISO (45):
- Adm (adrenomedullin)
- Ang (angiogenin, ribonuclease, RNase A family, 5)
- Ang2 (angiogenin, ribonuclease A family, member 2)
- Ang3 (angiogenin, ribonuclease A family, member 3)
- Ang4 (angiogenin, ribonuclease A family, member 4)
- Ang5 (angiogenin, ribonuclease A family, member 5)
- Ang6 (angiogenin, ribonuclease A family, member 6)
- Angpt4 (angiopoietin 4)
- Ccl26 (C-C motif chemokine ligand 26)
- Cr2 (complement receptor 2)
- Gdnf (glial cell line derived neurotrophic factor)
- H2-D1 (histocompatibility 2, D region locus 1)
- H2-K1 (histocompatibility 2, K1, K region)
- H2-L (histocompatibility 2, D region locus L)
- H2-M10.1 (histocompatibility 2, M region locus 10.1)
- H2-M10.2 (histocompatibility 2, M region locus 10.2)
- H2-M10.4 (histocompatibility 2, M region locus 10.4)
- H2-M2 (histocompatibility 2, M region locus 2)
- H2-M3 (histocompatibility 2, M region locus 3)
- H2-Q1 (histocompatibility 2, Q region locus 1)
- H2-Q10 (histocompatibility 2, Q region locus 10)
- H2-Q2 (histocompatibility 2, Q region locus 2)
- H2-Q4 (histocompatibility 2, Q region locus 4)
- H2-Q6 (histocompatibility 2, Q region locus 6)
- H2-Q7 (histocompatibility 2, Q region locus 7)
- H2-Q8 (histocompatibility 2, Q region locus 8)
- H2-T23 (histocompatibility 2, T region locus 23)
- Hspa1a (heat shock protein family A (Hsp70) member 1A)
- Hspa8 (heat shock protein family A (Hsp70) member 8)
- Icosl (icos ligand)
- Jag1 (jagged 1)
- Kiss1 (KiSS-1 metastasis-suppressor)
- Lgals9 (lectin, galactose binding, soluble 9)
- Mill1 (MHC I like leukocyte 1)
- Mill2 (MHC I like leukocyte 2)
- Pf4 (platelet factor 4)
- Pomc (pro-opiomelanocortin-alpha)
- Pvr (poliovirus receptor)
- Pyy (peptide YY)
- Selplg (selectin, platelet (p-selectin) ligand)
- Tac1 (tachykinin 1)
- Tnfrsf14 (tumor necrosis factor receptor superfamily, member 14 (herpesvirus entry mediator))
- Ulbp1 (UL16 binding protein 1)
- Wnt8b (WNT family member 8B)
- Wnt9a (WNT family member 9A)

Genes annotated directly: enables, IBA; IEA; ISO (8):
Nectin2, Pdcd1lg2, Nts, Mmrn2, Icam1, Icam2, Cd274, Icam4

Genes annotated directly: enables, IBA; ISO (5):
Cd48 Igfbp7 Raet1d Sectm1a Sectm1b

Identifier: GO:0048018
Synonyms: signaling receptor ligand activity
Parent terms: is a signaling receptor activator activity
Child terms with annotated genes: opioid peptide activity (4); cytokine activity (210); hormone activity (139); pheromone activity (19); growth factor activity (127); morphogen activity (5); death receptor agonist activity (4); chemoattractant activity (41); chemorepellent activity (29); neuropeptide activity (33)
